dUTP metabolic process
Candida tropicalis MYA-3404, Gene Ontology annotations

The chemical reactions and pathways involving dUTP, deoxyuridine (5'-)triphosphate.

Identifier: GO:0046080
Synonyms: dUTP metabolism
Parent terms: is a deoxyribonucleoside triphosphate metabolic process; is a pyrimidine deoxyribonucleoside triphosphate metabolic process; is a pyrimidine deoxyribonucleotide metabolic process
Aspect: biological process
Evidence codes: IEA electronic annotation

Genes annotated directly (1):
- DUT1 (bifunctional dITP/dUTP diphosphatase): acts upstream of or within, IEA
